# ZNF737 (zinc finger protein 737)

Organism: Homo sapiens
Source: DoRothEA, low-confidence levels D and E
Confidence scale: A (highest, curated) to E (lowest, predicted from motifs or co-expression)

Confidence E, positive mode of regulation (134):
RNF214, ZNF260, APPBP2, TCEANC, ZNF701, ZNF808, POLI, SALL2, BICRAL, WDR31, ZNF626, RSPH3, WDSUB1, XPO7, ZNF816, CEP97, ZNF354C, SPIN3, ZNF594, ZNF417, ZNF708, SNAPC3, CYB5R5, ATF7IP, ABHD10,
ZNF138, ZNF717, ZNF493, POFUT3, RPRD2, PRIM1, ZNF471, SETDB2, PATZ1, PREPL, LYRM7, CASP8AP2, ALG10B, CNNM3, TBC1D8B, MPHOSPH9, ZKSCAN3, KLHL28, ZNF221, BBX, PURA, ZNF85, ZNF429, EFCAB7, ZNF33B,
POLH, MTX3, TRIP11, CTPS2, ZBTB14, CEP192, ICE2, ZBTB1, ZNF607, ZNF605, PUM2, DPY19L4, ZNF585B, ADNP, EXD2, ZNF776, TOGARAM1, ZFP90, SCRN3, ERI2, ZXDA, FAN1, ZNF774, ZNF772, ATRX,
FBXL4, ZNF718, ZNF546, ZNF675, TCEANC2, RFC5, ZNF623, NBPF1, ZNF568, YIPF4, ZNF253, PXMP4, HLTF, ZNF681, TRMT1L, ZNF320, PCMTD2, AASDH, ZNF43, ATM, IRAK1BP1, UBN2, TRIQK, ZNF680, ZFP62,
ZNF391, PTCD2, SUPT20H, CDK19, ZNF891, NAPEPLD, KBTBD7, GPRASP3, RAG1, ZNF486, ZNF677, ZNF844, RPAP2, MPHOSPH8, ORC4, ZKSCAN7, XPO1, GIT2, ZNF585A, SKIC3, CSRNP3, ZNF616, AKAP11, THAP10, ZNF619,
ZFP14, SWT1, ZNF91, ZBTB37, ZNF780A, SLC35E2A, DUSP19, MTA3, ZNF214
